Organism: Homo sapiens
Source: Probes & Drugs

Targets (15):
- HPGD (15-hydroxyprostaglandin dehydrogenase): biochemical pActivity 4.45
- LMNA (lamin A/C): biochemical pActivity 4.45
- NFKB2 (nuclear factor kappa B subunit 2): biochemical pActivity 5.6
- RELA (RELA proto-oncogene, NF-kB subunit): biochemical pActivity 5.6
- MAPT (microtubule associated protein tau): biochemical pActivity 4.9
- ALDH1A1 (aldehyde dehydrogenase 1 family member A1): biochemical pActivity 4.4
- AMPC: biochemical pActivity 4.95
- RAB9A (RAB9A, member RAS oncogene family): biochemical pActivity 6.25
- NPC1 (NPC intracellular cholesterol transporter 1): biochemical pActivity 5.85
- KDM4E (lysine demethylase 4E): biochemical pActivity 4.5
- NFKB1 (nuclear factor kappa B subunit 1): biochemical pActivity 5.6
- FFP: biochemical pActivity 4.2
- RORC (RAR related orphan receptor C): biochemical pActivity 4.85
- PHKA2 (phosphorylase kinase regulatory subunit alpha 2): biochemical pActivity 4.65
- SMN1 (survival of motor neuron 1, telomeric): biochemical pActivity 5.65

Compound: WAY-306668
